Organism: Caenorhabditis elegans
Source: Alliance of Genome Resources curated wild-type expression

Genes expressed here (3):
- egl-18 (Putative transcription factor egl-18): (Nematoda Life Stage, in situ reporter) PMID:11532911
- elt-6 (Transcription factor elt-6): (Nematoda Life Stage, in situ reporter) PMID:11532911
- pha-4 (Defective pharyngeal development protein 4): (Nematoda Life Stage, in situ reporter) PMID:18587405

Structure: ABarapaapp
embryonic cell
Identifier: WBbt:0006377
Parent terms: is a embryonic cell
